Inactivation of CDC42 and RAC1
Homo sapiens, Harmonizome dataset Reactome Pathways 2024

Link: https://reactome.org/PathwayBrowser/#/R-HSA-428543
Set type: pathway
Association: protein-pathway associations from curated pathways
Measurement: association by literature curation

Genes (8):
ARHGAP39 CDC42 RAC1 ROBO1 SLIT2 SRGAP1 SRGAP2 SRGAP3
